tRNA transcription
Danio rerio, FishEnrichr library Phenotype GeneRIF Predicted zscore

Set type: genes predicted for the term from their co-expression with genes already linked to it

Genes (50):
- cdk4 (cyclin dependent kinase 4)
- myo1b (myosin IB)
- rpl3 (ribosomal protein L3)
- lamb1a (laminin subunit beta 1a)
- pes1 (pescadillo ribosomal biogenesis factor 1)
- hars (histidyl-tRNA synthetase)
- rab11a (RAB11a, member RAS oncogene family)
- cct2 (chaperonin containing TCP1, subunit 2 (beta))
- col4a6 (collagen, type IV, alpha 6)
- gli2a (GLI family zinc finger 2a)
- ybx1 (Y box binding protein 1)
- tars1 (threonyl-tRNA synthetase 1)
- gpc4 (glypican 4)
- ephb4b (eph receptor B4b)
- znf503 (zinc finger protein 503)
- ak2 (adenylate kinase 2)
- rpl22 (ribosomal protein L22)
- col18a1a (collagen type XVIII alpha 1 chain a)
- lfng (LFNG O-fucosylpeptide 3-beta-N-acetylglucosaminyltransferase)
- trpm7 (transient receptor potential cation channel, subfamily M, member 7)
- rps19 (ribosomal protein S19)
- paics (phosphoribosylaminoimidazole carboxylase, phosphoribosylaminoimidazole succinocarboxamide synthetase)
- sdc2 (syndecan 2)
- vdac2 (voltage-dependent anion channel 2)
- myh10 (myosin, heavy chain 10, non-muscle)
- gspt1l (G1 to S phase transition 1, like)
- naca (nascent polypeptide associated complex subunit alpha)
- krt8 (keratin 8)
- utp4 (UTP4 small subunit processome component)
- gdf6a (growth differentiation factor 6a)
- cdon (cell adhesion associated, oncogene regulated)
- rpl5a (ribosomal protein L5a)
- plod1a (procollagen-lysine, 2-oxoglutarate 5-dioxygenase 1a)
- heatr1 (HEAT repeat containing 1)
- col4a5 (collagen type IV alpha 5 chain)
- fzd2 (frizzled class receptor 2)
- rpl22l1 (ribosomal protein L22-like 1)
- gatm (glycine amidinotransferase (L-arginine:glycine amidinotransferase))
- akt2 (AKT serine/threonine kinase 2)
- dtnba (dystrobrevin, beta a)
- nme2b.1 (NME/NM23 nucleoside diphosphate kinase 2b, tandem duplicate 1)
- smyd1b (SET and MYND domain containing 1b)
- mvp (major vault protein)
- rpl36 (ribosomal protein L36)
- gpx4b (glutathione peroxidase 4b)
- enc3 (ectodermal-neural cortex 3)
- ajuba (ajuba LIM protein)
- erp44 (endoplasmic reticulum protein 44)
- dusp6 (dual specificity phosphatase 6)
- iars1 (isoleucyl-tRNA synthetase 1)
